Organism: Canis lupus familiaris
Source: Gene Ontology annotations
Aspect: biological process
Evidence codes: IEA electronic annotation

Genes annotated directly (2):
- ZNRF2 (zinc and ring finger 2): involved in, IEA
- ZNRF1 (zinc and ring finger 1): involved in, IEA

GO term: positive regulation of autophagosome-lysosome fusion
Any process that activates or increases the rate which autophagosomes fuse with a vacuole (yeast) or lysosome (e.g. mammals and insects).
Identifier: GO:0160177
Parent terms: is a positive regulation of vesicle fusion
Regulates: positively regulates autophagosome-lysosome fusion
